GO term: extrinsic component of Golgi membrane
Species: Mus musculus
Database: Gene Ontology annotations
Description: The component of a Golgi membrane consisting of gene products and protein complexes that are loosely bound to one of its surfaces, but not integrated into the hydrophobic region.
Identifier: GO:0090498
Parent terms: is a extrinsic component of organelle membrane; part of Golgi membrane
Aspect: cellular component
Evidence codes: ISO sequence orthology

Genes annotated directly (1):
- Nucb1 (nucleobindin 1): located in, ISO
